Organism: Homo sapiens
Source: miEAA, NPInter precursor

microRNAs (2):
hsa-mir-98 hsa-mir-107

microRNA set: LLGL2
